# S100B

Organism: Homo sapiens
Source: miEAA, miRTarBase mature

microRNAs (3):
- hsa-miR-296-5p
- hsa-miR-29a-3p
- hsa-miR-29b-3p
